Organism: Homo sapiens
Source: Harmonizome dataset Pathway Commons Protein-Protein Interactions
Set type: interacting protein
Association: protein-protein associations from low-throughput or high-throughput protein-protein interaction data
Measurement: association by data aggregation

Genes (12):
CCNA1 CCNB1 CCNE1 CUL3 HGS HTR7 PLIN3 RAB9A RAB9B RBX1 RHOBTB2 UBC

Gene set: RHOBTB3
Rho-related BTB domain containing 3. RHOBTB3 is a member of the evolutionarily conserved RHOBTB subfamily of Rho GTPases. For background information on RHOBTBs, see RHOBTB1 (MIM 607351).[supplied by OMIM, Apr 2004] (NCBI Entrez Gene Database, 22836)
Link: http://www.ncbi.nlm.nih.gov/gene/22836
